Organism: Rattus norvegicus
Source: miEAA, GO Annotations indirect mature

microRNAs (13):
rno-miR-30a-5p, rno-miR-98-5p, rno-miR-106b-5p, rno-miR-30b-5p, rno-miR-34a-5p, rno-miR-181a-5p, rno-miR-15b-5p, rno-miR-1-3p, rno-miR-29a-3p, rno-miR-16-5p, rno-miR-29c-3p, rno-miR-145-5p, rno-miR-30c-5p

microRNA set: release of cytochrome c from mitochondria (GO:0001836)
